# Bone Marrow-hematopoietic Stem Cell

Organism: Homo sapiens
Source: Enrichr library Tabula Sapiens
Set type: marker genes of a cell type
Resource: https://tabula-sapiens-portal.ds.czbiohub.org/

Genes (100):
- RPS21 (ribosomal protein S21)
- RPL18A (ribosomal protein L18a)
- MT-ATP6 (mitochondrially encoded ATP synthase 6)
- PTMA (prothymosin alpha)
- RPL14 (ribosomal protein L14)
- UBA52 (ubiquitin A-52 residue ribosomal protein fusion product 1)
- RPL9 (ribosomal protein L9)
- EEF1A1 (eukaryotic translation elongation factor 1 alpha 1)
- MT-CO2 (mitochondrially encoded cytochrome c oxidase II)
- RPL27 (ribosomal protein L27)
- RPL36 (ribosomal protein L36)
- RPS3A (ribosomal protein S3A)
- CD74 (CD74 molecule)
- RPL5 (ribosomal protein L5)
- RPL12 (ribosomal protein L12)
- RPL3 (ribosomal protein L3)
- RPL7A (ribosomal protein L7a)
- RPS23 (ribosomal protein S23)
- RPSA (ribosomal protein SA)
- RPS7 (ribosomal protein S7)
- RPS20 (ribosomal protein S20)
- RPS16 (ribosomal protein S16)
- RPS27A (ribosomal protein S27a)
- RPL18 (ribosomal protein L18)
- RPS6 (ribosomal protein S6)
- RPS13 (ribosomal protein S13)
- RPS26 (ribosomal protein S26)
- ZFP36L2 (ZFP36 like 2 zinc finger CCCH-type)
- PABPC1 (poly(A) binding protein cytoplasmic 1)
- RPL41 (ribosomal protein L41)
- GAPDH (glyceraldehyde-3-phosphate dehydrogenase)
- RPL7 (ribosomal protein L7)
- RPS5 (ribosomal protein S5)
- RPL8 (ribosomal protein L8)
- RPS28 (ribosomal protein S28)
- RPS9 (ribosomal protein S9)
- RPL21 (ribosomal protein L21)
- HNRNPA1 (heterogeneous nuclear ribonucleoprotein A1)
- RPL19 (ribosomal protein L19)
- RPS15A (ribosomal protein S15a)
- MT-CO1 (mitochondrially encoded cytochrome c oxidase I)
- JUND (JunD proto-oncogene, AP-1 transcription factor subunit)
- RPS2 (ribosomal protein S2)
- MT-ND2 (mitochondrially encoded NADH dehydrogenase 2)
- RPL31 (ribosomal protein L31)
- RPL28 (ribosomal protein L28)
- TPT1 (tumor protein, translationally-controlled 1)
- RPL6 (ribosomal protein L6)
- FTH1 (ferritin heavy chain 1)
- RPS11 (ribosomal protein S11)
- RPL34 (ribosomal protein L34)
- RPS8 (ribosomal protein S8)
- MT-CO3 (mitochondrially encoded cytochrome c oxidase III)
- ACTG1 (actin gamma 1)
- RPL11 (ribosomal protein L11)
- RPL35 (ribosomal protein L35)
- RPL35A (ribosomal protein L35a)
- RPLP0 (ribosomal protein lateral stalk subunit P0)
- RACK1 (receptor for activated C kinase 1)
- RPLP2 (ribosomal protein lateral stalk subunit P2)
- RPS27 (ribosomal protein S27)
- RPL37A (ribosomal protein L37a)
- RPLP1 (ribosomal protein lateral stalk subunit P1)
- RPL38 (ribosomal protein L38)
- RPL30 (ribosomal protein L30)
- FOS (Fos proto-oncogene, AP-1 transcription factor subunit)
- RPS3 (ribosomal protein S3)
- RPS4X (ribosomal protein S4 X-linked)
- RPL27A (ribosomal protein L27a)
- RPS19 (ribosomal protein S19)
- RPS24 (ribosomal protein S24)
- NACA (nascent polypeptide associated complex subunit alpha)
- MT-ND5 (mitochondrially encoded NADH dehydrogenase 5)
- RPL13A (ribosomal protein L13a)
- FTL (ferritin light chain)
- MT-ND1 (mitochondrially encoded NADH dehydrogenase 1)
- B2M (beta-2-microglobulin)
- RPS29 (ribosomal protein S29)
- RPL4 (ribosomal protein L4)
- MT-CYB (mitochondrially encoded cytochrome b)
- MT-ND3 (mitochondrially encoded NADH dehydrogenase 3)
- EEF1B2 (eukaryotic translation elongation factor 1 beta 2)
- RPL23A (ribosomal protein L23a)
- RPS15 (ribosomal protein S15)
- HSP90AB1 (heat shock protein 90 alpha family class B member 1)
- RPL15 (ribosomal protein L15)
- RPL37 (ribosomal protein L37)
- EEF2 (eukaryotic translation elongation factor 2)
- TMSB10 (thymosin beta 10)
- NPM1 (nucleophosmin 1)
- RPL29 (ribosomal protein L29)
- RPS14 (ribosomal protein S14)
- RPL32 (ribosomal protein L32)
- MT-ND4 (mitochondrially encoded NADH dehydrogenase 4)
- RPS18 (ribosomal protein S18)
- RPS25 (ribosomal protein S25)
- RPL26 (ribosomal protein L26)
- FAU (FAU ubiquitin like and ribosomal protein S30 fusion)
- RPL39 (ribosomal protein L39)
- RPL10A (ribosomal protein L10a)
